Organism: Homo sapiens
Source: Orphanet rare diseases and associated genes

Associated genes (2):
- BMPR1A (bone morphogenetic protein receptor type 1A): role in the phenotype, PMID:16685657 PMID:22993021 PMID:23331837
- PTEN (phosphatase and tensin homolog): role in the phenotype, PMID:16685657 PMID:22993021 PMID:23331837

Disease: Juvenile polyposis of infancy
Identifier: ORPHA:79076
Parent terms: is a Partial deletion of the long arm of chromosome 10 syndrome; is a Juvenile polyposis syndrome
